PDZD4
Homo sapiens, miEAA, miRTarBase mature

microRNAs (28):
hsa-miR-8085, hsa-miR-4749-5p, hsa-miR-4644, hsa-miR-6787-5p, hsa-miR-363-5p, hsa-miR-216b-5p, hsa-miR-185-5p, hsa-miR-6777-5p, hsa-miR-602, hsa-miR-8485, hsa-miR-6869-3p, hsa-miR-3960, hsa-miR-5192, hsa-miR-6888-5p, hsa-miR-6745, hsa-miR-3675-3p, hsa-miR-6880-5p, hsa-miR-1908-5p, hsa-miR-6089, hsa-miR-335-5p, hsa-miR-4706, hsa-miR-6889-5p, hsa-miR-4306, hsa-miR-6776-5p, hsa-miR-6731-5p,
hsa-miR-663a, hsa-miR-3175, hsa-miR-8072
